Organism: Homo sapiens
Source: ChEA3 tissue library, hematopoietic
Content: genes co-expressed with the factor in samples of this tissue

Co-expressed genes (300):
DUTP7, ZNF771, ZNF20, SULT1C2, TET1P1, AMMECR1LP1, RP11-643N23.2, PSAT1P1, NR5A2, RP11-10E6.1, RP11-382H24.2, HIGD1AP14, SLC26A8, RP11-256G5.1, SPATA9, VN1R110P, ENSAP2, ABCA6, GAPDHP54, CLTRN, PRKY, TMEM61, PARP6, GLOD5, VGLL2,
BTNL3, SYT12, RPL7P46, MSANTD1, RYR3, RPL29P25, CH507-145C22.2, NUP58P1, NODAL, CEACAM1, RBM17P3, SLC71A3P, RBM17P2, ZNF875, RPS6P23, REEP1, CDK10, SCNN1G, SPP2, RP11-529A4.16, TRIM60P15, USP9YP15, RP11-110F24.1, DEFB135, RP11-477G18.2,
ETF1P1, LONRF3, DYNLL1P7, NSUN5, FER1L5, RP11-93O14.1, AC073143.1, RP11-15D14.1, RP13-210D15.4, TAS2R10, RP11-500G9.1, IFNWP18, RP11-326K13.2, EI24P1, RP11-134C1.1, ADAM20P2, RP11-216M21.8, OR5T2, RP11-98L5.5, CTD-2367A17.1, OR14J1, TNRC18P3, AC087650.1, OR7A15P, RP11-196G18.1,
GRXCR1, C12orf42, RPL21P5, SPATA31E2P, RP11-511B23.4, CEACAM20, GIMAP6, KRT31, VTI1BP2, IFNA16, SULT1B1, TRBV12-5, ZFP42, TMEM184A, TOX2, OR6C76, FAM231A, KLHL27, ATP8B5P, CYP51A1P3, RP11-550A18.1, RP11-160C18.5, TNRC18P2, AP006285.1, AP006285.2,
DEFB134, VN1R46P, HSPE1P4, USP9YP36, TEX14, MASP1, TSPAN11, CFLAR, MEFV, RPS17P15, RP11-792A8.1, FAM166AP2, CABP4, RP11-430C7.2, WSB1, LTB4R, RARRES2P8, ZFAND6P1, OR5AN2P, C13orf42, IZUMO1, CACNG6, TMC4, LYVE1, RP11-640N20.8,
ARF4P4, ACACB, MTRF1LP1, POFUT4, ADGRF5P2, IRAK4, GOLGA2P9, RP3-412A9.12, RPL27AP8, TTC7B, RP11-285M22.2, AC018696.4, CH17-333M13.2, SRARP, HMGN1P19, AC007326.9, ZNF556, FHIP1B, NUTM2F, ADGRF5, ZNF12, RAET1L, EFCAB11, TMT1AP1, RP11-310N16.1,
CLEC3A, RP11-243J16.8, SYTL2, LCN15, ZNF625, ADGRL4, UPK1A, SLFN12L, RP11-392C20.1, HSFX2, RHOU, P3H1, RPP14, ROBO1, RP11-114M1.3, H2BC26, CTPS2, MYOG, NAA30, STAP2, OR10R1P, MTND3P13, PRICKLE2, SLC5A11, LIMCH1,
IQCE, RP11-24B13.2, ZSWIM1, HMGB1P1, ALS2CL, RPSAP40, GTF2IP1, RPL7P29, LILRA5, RP11-95I19.2, KRT8P10, CDKL5, AC006153.3, CLEC7A, ABAT, RP11-619A10.1, TTC1, RP11-244K5.6, TLN2, ATP1A4, RP11-455J15.1, LRRC57, RPSAP64, ZBTB8A, ADAD1P2,
IQCB2P, MOXD2P, SLC35F4, MDFIC, RP13-52K8.1, FZD4, RPL23AP11, KIFC3, GNAL, ELMOD3, RP11-381O7.3, MIPOL1, FGF13, RENBP, ZFR2, GPR107, IGKV2-19, ARL2BPP5, OR9I1, RP11-386I23.1, TNFRSF9, RP1-101K10.4, CES1P2, PIGBOS1, ZNF285,
TMEM212, NHSL3, MIR9-1HG, MTND3P9, DLC1, TATDN3, ARL17A, AGFG2, PDE6A, RP11-536C10.3, RMDN1, KRT78, PGBD4, ODF2L, RP11-716D19.1, RP11-313I2.6, ASNSP6, FGD2, RP3-437C15.1, PSMG4, IGHVII-30-43, AC133644.3, ETFBKMT, ADCY7, FGGY,
PAPOLB, FBXO44, DNAH17, ST13P14, RPH3A, ZNF486, RP1-102E24.6, SGSM1, MTND4P14, OR11H12, ZNF554, RP11-272P10.3, KIF6, TEX28, KLRA1P, SLC4A8, CLCA4, CRYGN, MTND2P7, SLC26A11, RP11-440G2.2, CFAP221, MTO1, RP11-101E5.7, RP11-574E24.3,
CASP16P, PSMA2P2, TCTN1, SULT2B1, RP11-515E23.1, SEPTIN12, DMKN, BNIP5, R3HDML, RP5-1065J22.4, CCDC125, RP11-603B24.1, BCAS3, RP11-350G24.2, KCNH6, DAO, SLC9A4, RP11-702F3.2, BTBD19, SIGLECL1, NLRP2, VSX1, KALRN, CEP43, DNAJC10

Transcription factor: ZNF641 (zinc finger protein 641)
